# Cerebral Infarction

Organism: Homo sapiens
Source: Harmonizome dataset CTD Gene-Disease Associations
Set type: disease
Association: gene-disease associations by manual literature curation
Measurement: association by literature curation

Genes (888):
NPY, HBA1, NOS3, ADH1B, PLAT, PLAU, F2, F5, PRKCH, ALOX5AP, FOS, BAX, VEGFA, EGR1, JUN, CYP3A4, IL6, CASP3, TNF, NOS2, BCL2, PTGS2, NFKBIA, TGFB1, AKT1,
FGF2, DDIT3, CCL2, HMOX1, TGFB2, IL1B, CAT, MAPK1, GSK3B, SOD2, CDKN1B, MAPK3, ATF3, VCAM1, RELA, BDNF, CYP2C9, THBS1, FAS, NPPB, CXCL10, MMP9, NFKB1, CCN2, JUNB,
MMP2, ABCB1, ABCC1, CDK1, ALDH1A1, SERPINE1, DUSP1, TH, TNFSF10, BIRC5, HSPD1, RRM2, MYC, PRL, MYH6, AGT, IFNG, NGF, CYP1A2, ABCC2, CASP9, UGT1A1, FOSB, GJA1, MAPK8,
HERPUD1, IGFBP5, IGFBP4, MDM2, CTNNB1, CASP8, ATP2A2, RGS2, GFAP, PRKCB, IGF1, BCL2L1, SOD1, GADD45A, IL10, GSTP1, MTOR, NR3C1, NR1I2, CDKN1A, IL4, KLF4, MAP2K1, MKI67, FN1,
MAOA, NFATC3, PTEN, TOP2A, ABCC3, CYP2C19, PARP1, NPPA, CLU, FASLG, CASP4, BMP4, IL1A, IL2, EGR2, MMP3, RELB, EDN1, SPP1, TIMP1, ARC, MPO, HSPB1, PRKCD, SLC22A7,
ABCC4, GDNF, MAOB, NOS1, BID, TGFBR1, CCL3, PTK2, CCNA2, TP53, COMT, TGFA, HSPA5, CCNG1, CYP2D6, PRKCA, CALCA, ACO2, MYH7, GH1, MCAM, CFLAR, PPP1R2, HSPA8, CYCS,
COL3A1, PPP1R15A, PCNA, EIF4EBP1, BAD, TNFRSF1B, APOE, GPX1, SGK1, POMC, STAT3, PF4, MCM6, E2F1, TFRC, MCL1, ATF4, MBP, ID2, SCARB1, ITGA5, STAT5A, CYP2C8, CTSD, CASP7,
FOSL1, AIFM1, RGS4, PPARA, POR, SOX4, PRNP, LHB, DES, CASP2, EGFR, TGFBR2, CALR, REN, NR4A1, TMPO, ABCC5, IGFBP3, PKM, DKK1, PPP1R1B, RB1, ID3, RAC1, TNFRSF1A,
CHUK, CSRP3, MAPK14, GSTO1, DUSP6, GSTM1, CAMK2A, S100B, MAP2K2, BCL2L11, ID1, MDK, APP, ATP1B1, PPARG, BUB1B, MMP1, CCND3, HIF1A, CREB1, SERPINB2, GUCY1B1, IL18, GDF15, SULT1A1,
UNG, CXCL5, CDKN3, IL1RN, G6PD, HSPA1B, BAK1, CYP2B6, VIM, XDH, CKB, HDAC1, CNR1, GEM, ADORA2A, BHLHE40, TEK, F3, XBP1, XIAP, TRIB3, TNNI3, IGFBP1, HGF, MCM2,
UBE2C, BTG2, ODC1, RPL6, FAM107A, ICAM1, CAV1, TF, CD44, INHBA, CXCL8, TIMP2, TAGLN, FLT1, VCAN, DUT, FKBP5, RPS6KB1, SQSTM1, NFE2L2, CTSL, COL1A2, CXCL12, FDFT1, ACTA2,
AVP, RACGAP1, PRDX2, PTGS1, PER1, PRC1, IL15RA, COL1A1, EDNRA, FGF7, BMP7, COL18A1, JUND, CES2, SESN1, RPS6, NFE2L1, OLFM1, GCLM, NFKB2, RAF1, HSD11B1, CDK2, KDR, BNIP3,
FBXO32, PMEPA1, TNFSF11, PLA2G4A, NQO1, MAP2, SMAD7, CASP6, TIMP3, STMN1, FADS1, PECAM1, TNFRSF11B, KLF5, ADAMTS1, EPO, EIF4E, AKT2, BBC3, ADM, CYBA, SLC5A3, PLPP3, FSHB, ABCG1,
FGF4, AIF1L, DBN1, INS, CHI3L1, LDHB, CYP3A5, CCL5, HADH, PER2, SLC30A1, PHGDH, ANGPTL4, CD8A, LAMC1, TRAF6, CSF1, CDC42, CSF3, IL5, CCNB2, MAP2K6, CX3CL1, SERPINB5, PHYH,
EPOR, IRF9, GFRA1, STAT1, PTGES, ENO2, FABP3, MAP1A, ADRA1B, LEP, ADRA1D, MELK, CXCL2, CCND1, MAP1B, PLK4, ATP1A1, HSF1, TGFB3, DEPTOR, ACTN2, IGFBP2, MT1G, MMP13, IKBKB,
CXCR4, LMCD1, FMOD, SERPINA5, HMGB2, GSN, LIF, GAD1, CALB1, MT1E, WARS1, LCN2, PLIN2, TSC22D3, G0S2, CYP1A1, NCOA3, ALDOA, CDK4, PLTP, GPT, HSPA1A, CITED2, TAC1, CDH1,
TYK2, ITPR1, C3, SLC39A8, SLC10A1, MSMO1, NRP1, GABRG2, SCD5, SCG2, PCP4, CTNND2, ACE, PPP2CA, NFAT5, NOL3, HSPE1, ALB, EPHA4, COL15A1, HOMER1, RFC3, SLC1A4, ALAS2, COL11A1,
BCL3, CCNB1, GRIN2B, MAPK10, PPP1R12A, F2R, TNFRSF10B, SLC16A1, XRCC5, ECHS1, COL6A3, BCAT1, ALDH2, SLC22A8, ATF5, KCNMA1, CASP1, FGD4, CYP1B1, CENPA, NR1I3, SULT2A1, TRIM63, PCLAF, DRD2,
SQLE, TXNRD1, EPHX1, EGR3, PDK4, SDC2, TYMS, UCK2, DEK, LOX, GADD45G, FEN1, SPARC, MT1A, ABCB11, CSF2, CKM, POU5F1, AKAP12, OGN, MT2A, MYL1, ARAF, ABCA1, ATP5F1A,
LBP, AOX1, KLF2, KIF23, MYL2, ATXN3, CHGA, ACP5, DBI, MAD2L1, SELL, FBN1, CTSK, TNFAIP3, SRC, KCND2, KCNA5, PRKCE, GSTT1, HBG2, HMMR, PROC, TCF4, PENK, L1CAM,
NPPC, SDC4, EPCAM, MYL9, GPX2, PDIA4, UGCG, RHOA, CYC1, DPYSL3, GFRA2, PSIP1, EFHD1, ADRB1, ASS1, PFKFB3, LMNB1, PFN2, ADCY7, SCD, PLA2G2A, GAPDH, CYP11A1, TLR2, ABCC9,
HDAC3, HDAC4, H2AX, ADRB3, HSD17B2, MT1X, CYP19A1, ASNS, CD68, SLC18A2, COL8A1, TLR4, CRH, EP300, FOSL2, CDC25A, TXNIP, IGF2, DUSP8, FANCI, PPIB, CLDN7, SOCS2, MGST1, FCER1G,
GSK3A, MKNK2, ERBB4, HRAS, NUSAP1, NPY1R, ETFB, EEF1A1, H2BC21, GRN, MT-CO2, CHEK2, EDNRB, GPX3, CEBPB, BRCA1, INHA, GINS1, DLAT, AGR2, MT-CO1, UCHL1, PDYN, BAG3, CDKN2C,
PPARGC1A, GAP43, PCDH7, CACNA1C, SRGN, MCM5, FST, ITGB3, STAR, AREG, RGS3, COL12A1, PDPK1, DNAJA1, BOK, SPON1, NUPR1, FADD, MGLL, TPI1, PKN2, HLA-G, PTN, BDH1, HPSE,
SLCO2A1, ABCG2, DHCR24, KIF20A, GSR, PLAUR, TNC, TNFRSF10A, SLC22A5, ADORA3, RAMP1, PDLIM7, ANG, GHR, KLF9, SLCO4C1, CTSB, TMSB4X, TDO2, OXTR, ENC1, HMGCS1, GSTM3, SP1, MGMT,
CHEK1, MAPT, EPAS1, RYR2, SMC2, ANGPT2, PPIF, CD24, SMAD2, HNF4A, SLC6A1, ATM, UGT1A6, PPL, ELOVL6, BTG1, BECN1, CCNE1, HBB, SELENOP, FOXO1, MTUS1, LGALS3BP, CXCL11, ATF2,
BIRC6, DDIT4, IGF1R, FPR1, FABP4, UCP2, SHCBP1, PDGFRA, TOB1, C5, MAPK9, ABCC11, DNAJB9, AKR1C3, TUBB, TMEM97, SPAG5, FBLN1, TFF3, IRAK1, PROCR, NAMPT, FGA, GSTA2, HSP90AA1,
MYH10, SFRP2, EIF2AK3, AURKA, CRABP2, CDH2, MAP1LC3B, CP, BDKRB1, LPAR1, GCLC, IDI1, PTTG1, SEMA4D, CSNK2A1, ADAM17, C1QA, ACADL, PSAP, EBP, ADD3, FGFR1, NRG1, BGLAP, OXT,
PRLR, TK1, GAMT, SLC8A1, IL33, DUSP10, CA3, HMGCS2, GNAS, SEPTIN4, CA4, KLK6, ITGA2, TACC3, ZFP36L1, CGA, ID4, TPM1, FGFR2, BMP6, TFPI, SERPINE2, HCRT, AK4, MYBL2,
THRB, SIRT1, S100A11, GJA5, CDCA8, FGF9, CEBPG, EIF5A, BIRC3, FAM20C, KLF6, CCL7, S100A9, ENO3, SPTAN1, LDLR, WIF1, MFN2, PTPRR, SRI, DLG4, ADIPOR2, LRRC27, HNRNPL, FHL2,
ITGB4, COL2A1, GSTA3, AQP2, KPNA3, FLRT2, PDGFRB, SMTN, REV3L, DRAM1, TRIM28, CDO1, ALCAM, ETS2, HSPA9, CEBPD, CRP, PDGFB, SLC1A5, ASIC2, RBM14, SLC9A1, MEF2C, SYP, SDC1,
GABRA1, LDHA, RUNX2, GRIN1, CDKN2A, PPP3CA, MTHFD2, NES, CLDN4, PLPP2, BCAT2, CD81, DDX6, CA2, S100A8, WT1, CXCL1, ESR1, ITGB1, SLC29A1, CFTR, FOLR1, RAD51AP1, CDC20, MET,
KIF4A, CAP2, ADAMTS9, TYMP, CDC14B, TJP3, RAI14, KITLG, KPNA2, EPHX2, ANXA2, PON1, APOA1, RARA, FKBP4, KRT18, EIF5, CYBB, SARS1, MAPK7, PLA2G5, KNG1, FRMD4A, ERRFI1, PBK,
GLRX, ANXA5, SLC1A3, VWF, UBC, HDC, APOB, MYB, ST3GAL6, GNAO1, TRAF5, CAV3, NEXN, TGM2, GADD45B, ELK1, BIRC2, ABCC6, GAL, KIF2C, C2, SRPX, COX6A1, CENPU, PFN1,
MIR638, TFAM, NTS, PRKCZ, GRIA1, S100A10, CCN1, CALB2, SLC12A3, PRKCI, TYRO3, SULT1E1, ITGA1, UHRF1, BDKRB2, HK2, NTF3, PTGER4, SPHK1, SELENBP1, KCNH2, PPP3CB, CACNA1D, TSLP, CD151,
SUMO1, TUBA1A, TAT, AFP, ERBB3, CD55, CSE1L, LTBR, CDK5R1, TFAP2C, NCOA4, INSIG1, MTHFD1L

Link: http://ctdbase.org/detail.go?type=disease&acc=MESH:D002544
